# SMAD6

Organism: Homo sapiens
Source: miEAA, NPInter mature

microRNAs (59):
hsa-miR-125b-2-3p, hsa-miR-1275, hsa-miR-1277-3p, hsa-miR-1285-3p, hsa-miR-1297, hsa-miR-130b-3p, hsa-miR-1323, hsa-miR-138-2-3p, hsa-miR-143-3p, hsa-miR-144-3p, hsa-miR-185-3p, hsa-miR-193b-3p, hsa-miR-196a-3p, hsa-miR-196b-3p, hsa-miR-2054, hsa-miR-24-2-5p, hsa-miR-26a-2-3p, hsa-miR-26b-3p, hsa-miR-300, hsa-miR-3132, hsa-miR-3145-3p, hsa-miR-3162-5p, hsa-miR-3163, hsa-miR-326, hsa-miR-330-3p,
hsa-miR-331-3p, hsa-miR-335-3p, hsa-miR-340-3p, hsa-miR-369-3p, hsa-miR-374a-3p, hsa-miR-374b-3p, hsa-miR-379-3p, hsa-miR-380-3p, hsa-miR-381-3p, hsa-miR-410-3p, hsa-miR-4282, hsa-miR-499a-3p, hsa-miR-513b-5p, hsa-miR-548a-3p, hsa-miR-548e-3p, hsa-miR-548f-3p, hsa-miR-548g-3p, hsa-miR-548l, hsa-miR-548n, hsa-miR-548o-3p, hsa-miR-548x-3p, hsa-miR-556-3p, hsa-miR-568, hsa-miR-577, hsa-miR-587,
hsa-miR-590-3p, hsa-miR-593-3p, hsa-miR-637, hsa-miR-655-3p, hsa-miR-656-3p, hsa-miR-889-3p, hsa-miR-9-3p, hsa-miR-92a-1-5p, hsa-miR-98-5p
